Organism: Homo sapiens
Source: Harmonizome dataset DisGeNET Gene-Disease Associations
Set type: disease
Association: gene-disease associations curated from genetic association studies
Measurement: genetic association by data aggregation from genome-wide association and other genetic association studies

Genes (55):
ABO ALB ANK1 APOH B3GALNT1 BRD2 CALR CASP1 CASP3 CCL8 CD36 CD40LG CD48 CD68 CDKN2B CHRM3 COX8A CXCL10 CXCR4 EPO EPOR EVA1C F2 F8 GPT
GRB2 GZMB HLA-DRB1 HUNK IFNG IGF1 IGF1R IL1B IL6 IVNS1ABP LSM2 MMP9 NKG7 NLRP3 NUCLEOLIN PLA2G1B PTPN11 RBM38 RBM45 SERPINC1 SERPINE1 SH2D1A SMN1 SMN2 SPTB
TIA1 TNF TRIM21 TSPO XRCC5

Gene set: Parvovirus B19 (Disease)
Link: https://www.disgenet.org/browser/0/1/0/C1959635
